Etidronic acid
Homo sapiens, DSigDB

Evidence: PubChem bioassay activity

Targets (2):
- AHR (aryl hydrocarbon receptor): Potency 15.4178 uM
- SMPD1 (sphingomyelin phosphodiesterase 1): Potency 14.1254 uM
